Phenotype: actomyosin contractile ring
Species: Drosophila melanogaster
Database: FlyBase phenotype annotations (phenotypic class, or the anatomical structure affected)

Genes whose perturbation gives this phenotype (5):
- asp (abnormal spindle): asp<DD4> (male) PMID:11870210
- Graf (GTPase regulator associated with FAK): Graf<CR57> (embryonic stage 5, maternal effect) PMID:33835025
- hfp (half pint): hfp<EP3058> PMID:14993190
- pbl (pebble): pbl<2> PMID:10485851; pbl<5> PMID:10485851
- shi (shibire): shi<2> (heat sensitive) PMID:25661871
